GO term: riboflavin metabolic process
Species: Gallus gallus
Database: Gene Ontology annotations
Description: The chemical reactions and pathways involving riboflavin (vitamin B2), the precursor for the coenzymes flavin mononucleotide (FMN) and flavin adenine dinucleotide (FAD).
Identifier: GO:0006771
Synonyms: riboflavin metabolism; vitamin B2 metabolic process; vitamin B2 metabolism; vitamin G metabolic process; vitamin G metabolism
Parent terms: is a flavin-containing compound metabolic process
Child terms with annotated genes: riboflavin biosynthetic process (2)
Aspect: biological process
Evidence codes: IBA biological aspect of ancestor; IEA electronic annotation

Genes annotated directly (1):
- RFK (riboflavin kinase): involved in, IBA; IEA

Further genes annotated to more specific terms (1):
RFKL
